# TG(20:2n6/22:4(7Z,10Z,13Z,16Z)/22:4(7Z,10Z,13Z,16Z))

Organism: Homo sapiens
Source: Harmonizome dataset HMDB Metabolites of Enzymes
Set type: metabolite
Association: protein-metabolite associations by manual literature curation
Measurement: association by literature curation

Genes (34):
APOA1 APOA4 APOA5 APOB APOC3 APOE CD36 CEL CES1 CETP CPT1A CPT1B CPT2 DGAT1 DGAT2 LIPA LIPC LIPE LIPF LIPG LPL MGLL MOGAT1 MOGAT2 MOGAT3
MTTP P4HB PLB1 PNLIP PNLIPRP1 PNLIPRP2 PNPLA3 PNPLA4 SLC27A1

Link: http://www.hmdb.ca/metabolites/HMDB53541
